Organism: Mus musculus
Source: DIANA-TarBase v9

Targets supported by HITS-CLIP (5):
Ankib1, Dnajb12, Mob4, Nup62, Rasgrp1

microRNA: mmu-miR-7683-3p
